acromesomelic dysplasia 3
Rattus norvegicus, Alliance of Genome Resources disease annotations

An acromesomelic dysplasia that is characterized by short stature and shortened limbs with severe distal limb anomalies with rudimentary fingers and toes and that has material basis in homozygous mutation in the BMPR1B gene on chromosome 4q22.

Identifier: DOID:0081237
Synonyms: acromesomelic chondrodysplasia, with genital anomalies; acromesomelic chondrodysplasia with or without genital anomalies; acromesomelic dysplasia, Demirhan type; AMD3; AMDD
Parent terms: is a autosomal recessive disease; is a acromesomelic dysplasia; is a ovarian disease; is a Congenital Limb Deformities
Evidence codes: IEA electronic annotation

Associated genes (1):
- Bmpr1b (bone morphogenetic protein receptor type 1B): implicated via orthology, IEA based on BMPR1B (Hsa)
